Allan-Herndon-Dudley syndrome
Drosophila melanogaster, Alliance of Genome Resources disease annotations

A syndrome that has material basis in mutation in the MCT8 gene on chromosome Xq13.

Identifier: DOID:0050631
Synonyms: AHDS; Allan-Herndon syndrome; MCT8 (SLC16A2)-specific thyroid hormone cell transporter deficiency; mental retardation and muscular atrophy; Monocarboxylate Transporter 8 (Mct8) Deficiency; Monocarboxylate transporter-8 deficiency
Parent terms: is a X-linked recessive disease; is a syndrome; is a muscular atrophy; is a Muscle Hypotonia; is a X-Linked Intellectual Developmental Disorders
Evidence codes: IEA electronic annotation

Associated genes (1):
- kar (karmoisin): implicated via orthology, IEA based on SLC16A2 (Hsa), Slc16a2 (Mmu), slc16a2 (Dre)
